Organism: Homo sapiens
Source: DIANA-TarBase v9

Targets supported by HITS-CLIP (693):
AATF, ABAT, ABCB7, ABCC4, ABI3BP, ACADVL, ACAT1, ACTN2, ACVR2A, ADAMTS1, ADAMTS12, ADAT1, ADCY2, ADD3, ADGRG2, ADI1, AFF4, AGL, AHCYL1, AKAP6, AKT3, ALKBH6, AMOT, AMOTL2, AMPH,
ANK3, ANKHD1, ANKRD17, ANKRD45, ANKRD50, ANKRD52, ANKS1B, ANXA1, ANXA11, AP2B1, APAF1, APBA2, APMAP, APOO, ARHGAP9, ARHGDIA, ARHGDIB, ARHGEF4, ARHGEF7, ARL13B, ARL6IP4, ARMCX5-GPRASP2, ART3, ASAH1, ASH1L,
ATF2, ATMIN, ATP10B, ATP2A2, ATP6V1B2, ATP8A1, ATR, B3GAT2, B3GNT9, BACE1, BCAS3, BCL9, BDP1, BICD1, BICRAL, BLOC1S1, BLOC1S2, BMP6, BOD1L1, BSN, BTAF1, BTBD7, BTRC, C3, CAB39,
CACNA1A, CACNA1S, CALCOCO1, CAMK2A, CAMTA1, CAPN15, CASTOR2, CBX6, CCDC47, CCDC50, CCDC85B, CCNB1, CCNE2, CD274, CD38, CDC123, CDC42SE1, CDCA2, CDH2, CDK17, CDK6, CECR2, CELF4, CEND1, CHD8,
CHL1, CHMP2A, CHORDC1, CHRM1, CLIC1, CLK1, CLVS2, CMIP, CNNM1, CNNM4, CNOT10, CNOT4, CNOT6L, CNTN1, COL4A1, COPA, COPS3, COPS6, CPD, CPEB1, CPEB2, CPQ, CREB1, CRIM1, CRNKL1,
CSDE1, CSE1L, CSNK1G2, CSNK2B, CTNNAL1, CTNND2, CTTNBP2, CUL2, CUL3, CXXC5, CYRIB, DARS1, DAZAP2, DCAF6, DCLK1, DCUN1D3, DCUN1D4, DECR1, DENND4A, DENND4C, DEPDC5, DISP1, DLAT, DLG1, DLGAP1,
DLGAP4, DNAH1, DNAJC6, DNPEP, DOP1A, DPP6, DRAP1, DSCAM, DSP, DVL3, DYNC1H1, DYNC1I2, DYNLT5, DZANK1, DZIP3, EDEM3, EDNRB, EEA1, EFNB2, EHD3, EIF5B, ELAPOR1, ELAVL1, ELP1, ENOX1,
ENSG00000254692, ENSG00000255872, ENSG00000256206, ENSG00000256861, ENSG00000256950, ENSG00000258311, ENSG00000260729, ENSG00000260836, ENSG00000273398, ENSG00000285404, ENSG00000285777, ENSG00000285837, ENSG00000285953, ENSG00000289027, ENSG00000290149, ENTPD4, EPAS1, EPDR1, EPG5, EPS15, ERGIC2, ESCO1, ETFDH, ETS2, EXT2,
F8, FADS2, FAIM2, FAM193A, FAM199X, FAM8A1, FARSB, FASTKD1, FAT4, FDX1, FEM1C, FERMT1, FNDC3B, FOXJ2, FOXO3, FREM2, FRRS1L, FSTL1, FZD7, G3BP2, GABRA5, GABRB2, GALNT17, GALNT7, GAN,
GANAB, GART, GAS7, GATB, GLCCI1, GLI2, GLT8D1, GLUD1, GLUD2, GLYR1, GNAI3, GNAQ, GNE, GNPTAB, GPANK1, GPR139, GPR155, GPRASP3, GREB1, GRIA1, GRIA3, GRIN1, GRIN2B, GRM3, GSN,
GTF2A1, GTF2A2, GTF3C2, GTPBP10, HCN1, HDGFL3, HECTD4, HECW2, HERC1, HERC3, HEXA, HIF1AN, HMCN1, HMGB2, HNRNPAB, HNRNPD, HNRNPLL, HYDIN, IDH2, IKZF5, INPP4B, INPP5F, INPPL1, INTS10, INTU,
ITFG1, ITGA1, ITGB8, JAK2, KANSL1, KAT7, KCMF1, KCNA1, KCND3, KCNJ2, KCNMB4, KDM5B, KDM5D, KDM7A, KHDC4, KIAA0319, KIAA1549L, KIDINS220, KIF2A, KLF6, KMT2A, KNL1, KPNB1, KRIT1, LAS1L,
LDHA, LDLRAD4, LGR5, LIFR, LIMCH1, LIN7C, LMNB1, LMO7, LMTK2, LNPEP, LOC128125822, LRIG1, LRIG2, LRP1, LRP1B, LRRC8A, LRRTM2, LSM11, LSM14A, LYN, MACROH2A1, MAGI1, MAIP1, MAP2, MAP2K4,
MAP3K20, MAP3K4, MAP4K5, MAPK3, MAPK8IP3, MAPT, MARCHF6, MARS1, MAST1, MB21D2, MBD6, MBNL1, MBNL2, MBTPS1, MCM6, MDH1, ME2, MED23, MED25, MEF2C, MEGF9, METTL25B, MGAT2, MGME1, MIA-RAB4B,
MIER1, MKLN1, MLLT10, MON2, MPHOSPH10, MPHOSPH6, MRTFB, MSL2, MSL3, MTARC1, MTDH, MTMR3, MTX2, MYBPC3, MYLIP, MYO10, MYO1B, MYO1D, NAA25, NADSYN1, NAPEPLD, NBN, NBR1, NCAM1, NCOA1,
NCOR1, NDUFS1, NEDD9, NEMP2, NET1, NEUROG2, NEXMIF, NF1, NFX1, NIF3L1, NISCH, NOMO3, NONO, NOTCH2, NPAT, NPY5R, NRDC, NRP1, NSA2, NUP153, NUP205, NXPH3, ODF2, OGA, OLFM1,
OPA1, OSBPL9, OTOGL, PAIP2, PALM2AKAP2, PALMD, PALS1, PANK3, PAX8, PCDH7, PCDH9, PCED1A, PCLO, PDE3A, PDE4B, PDHB, PDIA4, PDLIM5, PDS5B, PDZRN3, PEG10, PEG3, PEPD, PEX5L, PFKFB2,
PGM2L1, PHAF1, PHF2, PHF20, PHF21A, PHGDH, PI15, PI4KA, PIAS1, PIAS2, PIK3C2B, PIK3CA, PIKFYVE, PIP4P2, PITHD1, PITPNM2, PKM, PKP4, PLA2R1, PLCB1, PLCL1, PLPPR4, PMEPA1, PMP2, PNPT1,
POLR1F, PPM1A, PPM1H, PPP1CC, PPP1R8, PPP1R9B, PPP2CA, PPP3CB, PPP4R2, PRDM4, PREP, PREPL, PRKAA1, PRKAR1B, PRKCD, PRKG2, PRMT2, PRMT9, PRP4K, PRPF19, PRPF38A, PRPF39, PRRC2C, PSEN1, PSMA1,
PSMC3, PSMD9, PTAR1, PTK2B, PTP4A1, QARS1, QKI, QRSL1, RAB2A, RAB3GAP1, RAB4B, RAB5A, RALGAPA1, RALYL, RBBP7, RELN, REPS1, RFC1, RFX3, RGS6, RHOBTB3, RHOH, RIMS2, RING1, RNF13,
RNF213, ROCK1, ROCK2, ROGDI, RORA, RPF2, RPS6KA2, RRP1B, RSF1, RUNX1T1, RUSC2, RYR2, SAMD4A, SATB1, SBNO1, SCAP, SCN1A, SCN2A, SEC24B, SEH1L, SEL1L, SEPTIN10, SERPINB1, SERPINE2, SETD2,
SFPQ, SGIP1, SH3BP4, SH3RF3, SLC12A2, SLC23A2, SLC24A2, SLC24A4, SLC25A23, SLC25A24, SLC25A25, SLC25A33, SLC2A13, SLC30A7, SLC38A1, SLC7A14, SLC9A8, SLC9A9, SLIT2, SLITRK2, SMARCD2, SMC3, SMC6, SMCHD1, SNTA1,
SNTB1, SNU13, SNX13, SOS2, SPIRE2, SPOCD1, SPOPL, SPRING1, SREBF2, SRGAP1, SRPK2, SRR, SRRM1, SRSF5, STAM, STAM2, STARD10, STARD4, STAT5B, STK35, STK40, STOML2, STX16, STX16-NPEPL1, SYBU,
SYNCRIP, SYNJ1, TAF1, TAF4, TANC1, TANC2, TBK1, TBL1XR1, TCEAL7, TCP11L1, TENM1, TGIF1, THADA, THBS1, THRB, THY1, TIAL1, TJP1, TM9SF1, TM9SF3, TM9SF4, TMEM184B, TMEM240, TMEM87A, TMSB4X,
TNIK, TNPO1, TNPO3, TNRC18, TP53BP1, TPM4, TRAF6, TRAPPC2, TRIM33, TRIM36, TRIM45, TRIM8, TRIO, TRMT44, TRPM7, TSPAN13, TTF2, TTI1, TTLL7, TUBA1A, TXNIP, UBAC2, UBE2I, UBE2V2, UBE4A,
UBR3, UCHL5, UFSP2, UNC13A, UNC80, UNG, USP15, USP31, USP33, USP34, USP45, VASH2, VPS13A, VPS13B, VPS26A, VPS26B, VPS33A, VPS37A, WDFY3, WDHD1, WDR20, WDR26, WDR31, WDR33, WDR44,
WWC2, WWP1, XPNPEP3, XPO7, XPR1, XRN2, YBX1, YME1L1, YTHDC1, ZBTB37, ZBTB43, ZDHHC17, ZFAND2B, ZFHX3, ZFP1, ZFYVE9, ZMYND8, ZNF106, ZNF148, ZNF226, ZNF227, ZNF234, ZNF24, ZNF365, ZNF407,
ZNF426, ZNF431, ZNF521, ZNF527, ZNF562, ZNF567, ZNF572, ZNF606, ZNF618, ZNF644, ZNF664, ZNF669, ZNF680, ZNF711, ZNF766, ZRANB1, ZSWIM6, ZYG11B

Targets supported by HITS-CLIP, PAR-CLIP (169):
ADNP, AGO2, AHCY, ALMS1, ANKHD1-EIF4EBP3, ARHGAP1, ARID2, ARID5B, ATF1, ATP1A1, ATP6V0E1, ATXN2L, B4GALT5, BAG3, BAZ1B, BCL9L, BLTP1, BTG1, CAD, CAMK2G, CCDC6, CCN2, CDC20, CEP350, CHD9,
CLASP2, CLIP1, CLTC, COQ10B, CREBBP, CREBRF, CSNK1G3, CTNNB1, CUX1, DCAF1, DST, EDF1, EDN1, EEF2, EIF3B, EIF3I, EIF3M, EIF4G2, ENSG00000263020, FAR1, FBN2, FLNA, FOXA1, FUBP1, FZD3,
GAPDH, GBA2, GDE1, GLG1, GNG12, H2BC14, HAPSTR1, HIC2, HIF1A, HIPK1, HIPK2, HNRNPH2, HNRNPM, HSPH1, HUWE1, IBTK, IGF1R, KDM4A, KHNYN, KIF3B, KLF3, KMT2C, KRT8, LARP1, LARP4,
LARP4B, LMNA, LRP6, LUC7L3, MAP4, MAP4K4, MDN1, MFHAS1, MGA, MNT, MSI2, MSL1, MYCBP2, MYH9, MYOF, NAV1, NCKAP1, NCOA3, NDFIP2, NEDD1, NEDD8, NFAT5, NIPBL, NME4, NUCKS1,
NUFIP2, NUP188, NUSAP1, PDE7A, PDZD8, PHLDB1, PHLPP2, PPP1R12A, PPP3R1, PPP4C, PRELID3B, PREX1, PRKAB2, PRKDC, PRPF38B, PSIP1, PTTG1IP, RAB5C, RACGAP1, RAD21, RAD54L2, RB1CC1, RCN2, REEP3, RETREG3,
RFWD3, RNF103, RNF11, RPS6KB1, SCAF11, SCAF4, SCAMP5, SEC24C, SEC31A, SGK1, SLC38A10, SMG7, SOCS5, SP1, SPIN1, SRPK1, SRRM2, SS18, SSX2IP, STAT3, STK38, STK38L, STON2, TCF12, THRAP3,
TMBIM6, TP53BP2, TRRAP, UBE2K, UBN2, UQCRB, USP6NL, USP9X, UTP20, XPO6, ZBTB10, ZBTB34, ZBTB44, ZCCHC17, ZKSCAN3, ZNF281, ZNF45, ZNF507, ZNF532

Targets supported by HITS-CLIP, PAR-CLIP, qCLASH (3):
- NFIB (nuclear factor I B)
- MT-ND5 (mitochondrially encoded NADH dehydrogenase 5)
- MT-ATP6 (mitochondrially encoded ATP synthase 6)

Targets supported by HITS-CLIP, qCLASH (2):
NR1D2, MT-ND2

Targets supported by PAR-CLIP (892):
AAAS, AAR2, AARS1, AASDHPPT, ABCF2, ACIN1, ACLY, ACTN4, ADA2, ADAM10, ADAR, ADGRE5, ADGRF1, ADGRL1, ADIRF, ADPRM, AFDN, AFG2A, AFTPH, AGO3, AGPAT1, AKAP1, AKAP8L, ALAS1, ALDH5A1,
ALDH9A1, ALKBH4, ALKBH5, ALYREF, AMFR, ANKRD11, ANP32A, ANXA5, AP3B1, APBB3, APC, API5, APP, ARF4, ARF6, ARFGEF1, ARGLU1, ARHGAP18, ARHGAP5, ARHGEF2, ARID1A, ARID1B, ARL1, ARPC5, ASCC3,
ASPH, ASXL1, ASXL2, ATF4, ATG12, ATIC, ATL2, ATN1, ATP13A3, ATP5PB, ATXN1L, AVL9, AXIN1, BABAM2, BAX, BAZ2A, BCCIP, BCKDK, BCL2L12, BCORL1, BEND3, BICD2, BICRA, BIRC6, BLTP2,
BLTP3A, BMF, BMP4, BPGM, BRAP, BRD3, BRIX1, BRPF1, BYSL, BZW1, C11orf58, C1orf174, C1orf35, CABIN1, CACNG2, CALM2, CALR, CALU, CAP1, CAPN1, CAPN2, CAPRIN1, CARS1, CASP3, CBFA2T2,
CBLL1, CBX4, CBX5, CCDC82, CCDC88C, CCL24, CCND1, CCNF, CCNK, CCNT1, CCSER2, CCT3, CCT4, CCT5, CD151, CD44, CD47, CD68, CDC37, CDC42BPA, CDC42EP3, CDK16, CDR2L, CENPB, CENPF,
CENPN, CEP170B, CEP250, CEP76, CEP95, CES2, CFL1, CHD2, CHD4, CHD7, CHMP1A, CHMP4B, CIC, CIRSR, CKB, CLCC1, CLK3, CLK4, CLOCK, CLSTN1, CLUH, CNBP, CNOT1, CNOT7, CNST,
COG8, COP1, COX6C, CPEB4, CPSF6, CREBZF, CRK, CRKL, CSNK1A1, CSNK1D, CSNK1G1, CSNK2A1, CSRNP1, CTNNA1, CUL1, CWC25, CYFIP1, CYP2S1, DAG1, DAGLA, DCAF13, DDB1, DDIT4, DDOST, DDX17,
DDX23, DDX24, DDX3X, DDX54, DDX60L, DEF6, DENND5A, DEPDC1, DESI2, DGCR8, DHODH, DHX30, DHX38, DICER1, DIPK2A, DLG3, DMTF1, DMWD, DNAAF5, DNAJA1, DNTTIP2, DORIP1, DPH6, DPY19L1, DPY19L3,
DSC2, DSC3, DSTN, DSTYK, DUSP6, ECE1, EDC4, EEF1A1, EEF1G, EFEMP2, EFTUD2, EGLN1, EGR1, EHD1, EIF3A, EIF3G, EIF4E2, EIF4EBP2, EIF4G1, ELF1, ELL2, ELOA, EMP2, ENSG00000282988, ENSG00000285253,
ENTPD7, EP300, EPB41L4B, EPC2, EPOP, ERI3, ERRFI1, ESCO2, ESRP2, EXPH5, FAM222B, FASN, FAT1, FBRSL1, FBXL15, FBXL3, FBXO34, FBXO46, FDXR, FEM1A, FEM1B, FER, FIBP, FITM2, FIZ1,
FKBP5, FLNC, FLVCR1, FNDC3A, FOSL2, FOXC1, FOXJ3, FOXM1, FOXN3, FOXO1, FOXP4, FRAT2, FRS2, FRS3, FRY, FTO, FURIN, FXR1, FZD5, GALNT10, GBF1, GHITM, GIT1, GJC1, GMFB,
GNA11, GNL1, GOLGB1, GOLM1, GOLT1A, GOLT1B, GORAB, GPATCH2, GPD2, GPHN, GPR87, GPRC5A, GSE1, GTF2H1, GTPBP1, GTPBP4, H2AC12, H2AZ1, HCFC1, HDAC2, HDAC4, HDAC5, HEATR1, HEXIM1, HID1,
HIP1, HIPK3, HIVEP2, HIVEP3, HJURP, HMCES, HMGCS1, HNF1B, HNRNPA2B1, HNRNPH3, HNRNPL, HNRNPU, HOXA10, HSF1, HSP90AA1, HSP90AB1, HSPA4L, HSPA5, HSPA8, HYCC2, IGBP1, IL4R, ILF3, ILK, IMPDH1,
INO80, INO80D, INPP5B, INSR, IP6K2, IPO4, IQGAP1, IRF2BP2, IRS1, ITCH, ITGA3, IVNS1ABP, JADE2, JARID2, JMJD1C, JMJD6, JTB, JUNB, KANSL3, KAT6A, KATNAL1, KATNIP, KCTD6, KDELR3, KDM3B,
KDM5C, KIAA2013, KLC2, KLHL11, KLHL12, KLHL21, KMT2D, KNTC1, KRT222, KXD1, LAMA5, LCMT2, LCOR, LCT, LDAH, LDB1, LEMD3, LIMA1, LIN37, LINGO1, LMNB2, LOC112694756, LPGAT1, LPP, LRP3,
LRP4, LRPAP1, LRPPRC, LRRC3, LRRC47, LSG1, LTA4H, LTAP1, LTBP3, LYSMD4, LZTFL1, MACF1, MACO1, MAD2L1BP, MAEA, MAML1, MAN2B1, MAP1B, MAP2K1, MAP3K13, MAP7D1, MAPK1IP1L, MAPRE2, MARF1, MATR3,
MCAM, MCL1, MCM3, MCM7, MCM8, MDH2, MEA1, MED12, MED16, MED20, MED24, MED26, MED8, MET, MEX3C, MFAP1, MGAT4B, MICU1, MIDEAS, MIEF1, MINDY4, MISP, MITD1, MKI67, MLF1,
MLF2, MLLT1, MLYCD, MOB1B, MOSPD2, MPLKIP, MROH1, MRPL51, MRPS15, MRPS18A, MRPS25, MRPS5, MRPS7, MSN, MT-ATP8, MTCL2, MTHFD2, MTPN, MTRR, MYC, MYO18A, MYO5C, MYO9B, MYT1, NABP1,
NACC2, NANS, NAP1L1, NAV2, NCAPH, NCDN, NDUFA12, NDUFB9, NDUFS4, NEK8, NELFA, NEURL4, NF2, NFATC2IP, NFE2L1, NFIA, NFU1, NHERF2, NHS, NHSL1, NIBAN2, NIPSNAP1, NIPSNAP2, NKD1, NKTR,
NLGN2, NMT1, NPAS2, NPEPPS, NPNT, NRF1, NSD1, NSUN5, NUP58, NUP62, NXF1, OASL, OAZ1, OBI1, ODC1, OGT, OLR1, ORC1, OS9, OSGIN2, OTUD3, OTUD7B, P3H1, PA2G4, PAK6,
PALD1, PALM, PALM3, PAQR4, PARD6B, PATL1, PAXBP1, PCNX1, PCTP, PDCL3, PDS5A, PEDS1, PEF1, PELI1, PFAS, PFDN2, PFN1, PGM3, PGRMC1, PGRMC2, PHF23, PHF8, PHRF1, PI4KB, PIEZO1,
PIK3C2G, PIK3C3, PIK3R1, PITPNA, PLCL2, PLCXD2, PLD2, PLD3, PLEC, PLEKHH1, PLSCR1, PLXNB2, PNPLA2, POC1B-GALNT4, PODXL, POLR1A, POLR2B, POLR2C, POLR3A, POLR3C, POP1, POP5, PPAN, PPIL2, PPM1D,
PPM1E, PPP1R16A, PPP2R5D, PPP4R3A, PRCC, PRDX3, PRKACB, PRKAG1, PRKAR2A, PRPF6, PRPF8, PRRC1, PRRC2A, PRRC2B, PRSS3, PSAT1, PSMA2, PSMA7, PSMC4, PSMD1, PSMD12, PSMD6, PSME4, PSTPIP2, PTBP1,
PTPN1, PTPRF, PTPRJ, PUM1, PURA, PYGL, PYURF, QSER1, RAB11FIP1, RAB11FIP4, RAB14, RAB23, RAB31, RAB8B, RABGAP1L, RAD23A, RALGAPB, RANBP10, RANBP17, RANBP2, RAPGEF1, RAPGEF2, RBBP6, RBCK1, RBM10,
RBM12, RBM23, RBM26, RBM27, RBMS2, RBMXL1, RC3H1, RC3H2, RCC2, RCOR2, RELA, REPIN1, RER1, RERE, RFC4, RHBDL3, RLF, RLIM, RNF10, RNF111, RNF41, RPL13, RPL13A, RPL18, RPL23,
RPL28, RPL32, RPL8, RPRD2, RPS11, RPS14, RPS20, RPS23, RPS6KB2, RRAS2, RTKN, RTL6, RTN4, RTN4RL2, RUVBL1, RXRA, S100PBP, SACK1H, SACS, SAMD8, SAV1, SBF1, SC5D, SCAF1, SCRIB,
SDHB, SEC23B, SEC24D, SELENOK, SEMA6B, SEPTIN11, SETD1A, SETD7, SETDB1, SF1, SF3B1, SF3B2, SF3B3, SF3B4, SGPP1, SGSM2, SGTA, SH3PXD2A, SHC1, SHLD3, SHTN1, SIAH2, SIX3, SKIC3, SLAIN2,
SLC17A5, SLC1A4, SLC1A5, SLC25A28, SLC30A1, SLC39A10, SLC39A3, SLC39A7, SLC41A1, SLC52A2, SLC68A1, SLC75A1, SLC7A5, SLIRP, SMAD4, SMAD5, SMARCA5, SMARCB1, SMARCC2, SMARCD1, SMC1A, SMC2, SMG6, SMURF2, SNIP1,
SNRNP200, SNRPB, SNRPB2, SNX16, SON, SPATA20, SPEN, SPIRE1, SPTY2D1, SRCAP, SREBF1, SRM, SRP14, SRSF1, SRSF7, SSBP1, SSH2, SSRP1, ST14, STIP1, STYXL1, SUPT16H, SUPT6H, SYMPK, SYT12,
SZRD1, TACC2, TAF1D, TAF3, TAOK1, TAOK2, TASOR2, TBKBP1, TBR1, TCF7L2, TES, TET1, TET2, TET3, TFAM, TFDP2, THEMIS2, THOC3, THUMPD3, TIMM22, TIMM50, TIMP2, TKT, TLCD5, TLN1,
TLNRD1, TMED10, TMED2, TMED5, TMEM106B, TMEM109, TMEM177, TMEM184C, TMEM185B, TMEM205, TMEM245, TMEM248, TMEM259, TMEM39A, TMEM41A, TMEM94, TMX2, TNFAIP3, TNFRSF10B, TNFRSF10D, TNK2, TNPO2, TNRC6A, TNRC6B, TNRC6C,
TOM1L1, TOMM34, TOMM40, TOP1, TP53I11, TP53INP1, TPD52L1, TPI1, TPR, TPX2, TRA2B, TRAIP, TRAK1, TRAPPC8, TRERF1, TRIM28, TRIP11, TRIP12, TRMT1, TRMT112, TRUB2, TSC22D1, TSEN54, TSPAN14, TSPAN5,
TSR2, TTC17, TTYH2, TUBB, TUBB2A, TUBB4B, TXNDC5, TXNL1, UBA1, UBALD2, UBAP1, UBE2H, UBE2Z, UBQLN1, UBQLN2, UBR4, UNC119B, UPF1, UPF2, USF3, USP1, USP24, USP37, USPL1, UXT,
VAC14, VARS1, VCL, VDR, VIRMA, VPS11, VPS35, VPS37B, WASF3, WASHC5, WBP11, WDR18, WDR36, WDR46, WDR82, WIPI1, XPC, XPNPEP1, XPO1, YAP1, YARS2, YLPM1, YOD1, YTHDF3, YWHAE,
YWHAZ, ZBTB2, ZBTB20, ZBTB21, ZBTB38, ZBTB40, ZC3H18, ZC3H7B, ZC3HAV1, ZCCHC14, ZDHHC3, ZFAND5, ZFP36L1, ZFP36L2, ZFP91, ZMYND11, ZNF107, ZNF142, ZNF143, ZNF195, ZNF200, ZNF217, ZNF235, ZNF264, ZNF268,
ZNF292, ZNF367, ZNF37A, ZNF383, ZNF451, ZNF574, ZNF609, ZNF646, ZNF687, ZNF695, ZNF708, ZNF770, ZNF780A, ZNF791, ZNF827, ZSCAN12, ZWINT

Targets supported by PAR-CLIP, qCLASH (6):
- MT-CO3 (mitochondrially encoded cytochrome c oxidase III)
- KRT18 (keratin 18)
- MDM2 (MDM2 proto-oncogene)
- MT-CO1 (mitochondrially encoded cytochrome c oxidase I)
- SIK1 (salt inducible kinase 1)
- AKAP12 (A-kinase anchoring protein 12)

Targets supported by qCLASH (9):
CRCP H1-0 MT-CO2 MT-ND1 MT-ND4 PABPC4 SGPP2 TIPRL ZZEF1

microRNA: hsa-miR-584-5p
